Organism: Homo sapiens
Source: Enrichr library GeDiPNet 2023
Set type: genes associated with a disease
Resource: http://gedipnet.bicnirrh.res.in/

Genes (61):
ARX, BICC1, BNC2, CASK, CDKL5, CEP55, COQ7, CPLANE1, CSPP1, DYNC2H1, EXOC3L2, EYA1, FKRP, FKTN, GATA3, GLI3, GNAO1, GREB1L, HNF1B, IFT140, ITGA6, ITGA8, ITGB4, KCNA1, KIAA0586,
LARGE1, MBTPS2, NDUFAF3, NDUFB8, NDUFS2, NEUROD2, NPHP3, PAX2, PBX1, PIEZO2, PIGN, PIGP, PIGQ, PLEC, PLVAP, PNKP, POMT1, POMT2, RMND1, SALL1, SCN2A, SCO2, SDCCAG8, SHANK3, SIK1,
SIX1, SIX5, SLC25A22, STXBP1, SURF1, TBX1, TBX18, TP63, TRIM8, USP9X, ZNF148

Gene set: Renal Dysplasia
